Organism: Drosophila melanogaster
Source: Alliance of Genome Resources disease annotations
Evidence codes: IEA electronic annotation

Associated genes (3):
- Pbgs (Porphobilinogen synthase): implicated via orthology, IEA based on Alad (Rno)
- Ho (Heme oxygenase): implicated via orthology, IEA based on Hmox1 (Mmu)
- Alas (Aminolevulinate synthase): implicated via orthology, IEA based on ALAS2 (Hsa)

Further genes annotated to more specific terms (2):
- dpp (decapentaplegic)
- Fer3HCH (Ferritin 3 heavy chain homologue)

Disease: hemochromatosis
A metal metabolism disorder characterized by the accumulation of iron in various organs of the body.
Identifier: DOID:2352
Synonyms: bronzed cirrhosis; bronze diabetes; Familial Hemochromatoses; Familial Hemochromatosis; Genetic Hemochromatoses; Genetic Hemochromatosis
Parent terms: is a metal metabolism disorder; is a Iron Overload
Child terms with annotated genes: hemochromatosis type 1 (1); hemochromatosis type 5 (1)
